microRNA: mmu-miR-208b-5p
Species: Mus musculus
Database: DIANA-TarBase v9

Targets supported by HITS-CLIP (3):
Cenpe Dsg3 Acap3
